integrin alphav-beta5 complex
Homo sapiens, Harmonizome dataset COMPARTMENTS Text-mining Protein Localization Evidence Scores

An integrin complex that comprises one alphav subunit and one beta5 subunit. (Gene Ontology, GO_0034684)

Set type: cellular component
Association: protein-cellular component associations from automated text-mining of biomedical literature
Measurement: association by text-mining

Genes (47):
- SEBOX (SEBOX homeobox)
- MERTK (MER proto-oncogene, tyrosine kinase)
- TOX4 (TOX high mobility group box family member 4)
- ITGAV (integrin subunit alpha V)
- ISM1 (isthmin 1)
- MFGE8 (milk fat globule EGF and factor V/VIII domain containing)
- GAS6 (growth arrest specific 6)
- DOCK1 (dedicator of cytokinesis 1)
- PADI3 (peptidyl arginine deiminase 3)
- TGFBI (transforming growth factor beta induced)
- CRK (CRK proto-oncogene, adaptor protein)
- ITGB5 (integrin subunit beta 5)
- ADGRB1 (adhesion G protein-coupled receptor B1)
- PLAU (plasminogen activator, urokinase)
- CAVIN2 (caveolae associated protein 2)
- FN1 (fibronectin 1)
- L1CAM (L1 cell adhesion molecule)
- MET (MET proto-oncogene, receptor tyrosine kinase)
- CD47 (CD47 molecule)
- SCARB2 (scavenger receptor class B member 2)
- PXN (paxillin)
- RAC3 (Rac family small GTPase 3)
- RAC1 (Rac family small GTPase 1)
- CD36 (CD36 molecule (CD36 blood group))
- CAND2 (cullin associated and neddylation dissociated 2 (putative))
- COL4A2 (collagen type IV alpha 2 chain)
- SCARB1 (scavenger receptor class B member 1)
- AKT1 (AKT serine/threonine kinase 1)
- FGFR1 (fibroblast growth factor receptor 1)
- OSTC (oligosaccharyltransferase complex non-catalytic subunit)
- SPP1 (secreted phosphoprotein 1)
- CFLAR (CASP8 and FADD like apoptosis regulator)
- CGN (cingulin)
- CXADR (CXADR cell adhesion molecule)
- CD44 (CD44 molecule (IN blood group))
- JMJD6 (jumonji domain containing 6, arginine demethylase and lysine hydroxylase)
- PLCG2 (phospholipase C gamma 2)
- MMP9 (matrix metallopeptidase 9)
- TGFB1 (transforming growth factor beta 1)
- TNFRSF14 (TNF receptor superfamily member 14)
- CCN1 (cellular communication network factor 1)
- HADH (hydroxyacyl-CoA dehydrogenase)
- BMP1 (bone morphogenetic protein 1)
- RPE65 (retinoid isomerohydrolase RPE65)
- SRC (SRC proto-oncogene, non-receptor tyrosine kinase)
- PLG (plasminogen)
- FBXO17 (F-box protein 17)
